# cellular ketone metabolic process

Organism: Homo sapiens
Source: Harmonizome dataset GO Biological Process Annotations 2015
Set type: biological process

The chemical reactions and pathways involving any of a class of organic compounds that contain the carbonyl group, CO, and in which the carbonyl group is bonded only to carbon atoms, as carried out by individual cells. The general formula for a ketone is RCOR, where R and R are alkyl or aryl groups. (Gene Ontology, GO_0042180)

Genes (63):
AADAT, ADH4, ADM, AFMID, AFP, AKR1B1, AKR1B10, AKR1C1, AKR1C2, AKR1C3, AKR1C4, AKR7A2, CACNA1H, CBR1, CBR3, CBR4, COQ2, COQ3, COQ4, COQ5, COQ6, COQ7, COQ8A, COQ9, CRYZL1,
CYP11A1, CYP11B1, CYP11B2, CYP17A1, CYP2B6, CYP2W1, CYP4F11, CYP4F12, CYP4F2, DHRS4, DHRS9, FDXR, FSHB, GLO1, GOT2, GPI, HMGCR, HSD17B1, HSD17B3, IDO1, IDO2, KDSR, KMO, KYAT1, KYAT3,
KYNU, LHB, OXCT1, PARK7, PDSS1, PDSS2, STAR, STARD3, STAT5B, TDO2, UBIAD1, VKORC1, VKORC1L1

Link: http://amigo.geneontology.org/amigo/term/GO:0042180
